GO term: paramesonephric duct development
Species: Gallus gallus
Database: Gene Ontology annotations
Description: The process whose specific outcome is the progression of the paramesonephric duct over time, from its formation to the mature structure. Mullerian ducts (or paramesonephric ducts) are paired ducts of the embryo that run down the lateral sides of the urogenital ridge and terminate at the mullerian eminence in the primitive urogenital sinus. In the female, they will develop to form the fallopian tubes, uterus, cervix, and the upper portion of the vagina; in the male, they are lost. These ducts are made of tissue of mesodermal origin.
Identifier: GO:0061205
Synonyms: Mullerian duct development
Parent terms: is a developmental process involved in reproduction; is a tube development; is a animal gross anatomical part developmental process
Aspect: biological process
Evidence codes: IEA electronic annotation; ISS sequence or structural similarity

Genes annotated directly (2):
- LHX1 (LIM homeobox 1): involved in, IEA; ISS
- STRA6 (stimulated by retinoic acid 6): involved in, IEA
